Curated Gene Ontology annotations of one organism
Evidence codes: ISS sequence or structural similarity

glycerol metabolic process (biological process, GO:0006071)
- glpK (Glycerol kinase): involved in, ISS

glycerol kinase activity (molecular function, GO:0004370)
- glpK: enables, ISS

Organism: Clavibacter michiganensis subsp. michiganensis NCPPB 382
